# small molecule transport: decreased (myo-inositol)

Organism: Candida albicans SC5314
Source: Candida Genome Database phenotype annotations

Genes whose perturbation gives this phenotype (1):
- ITR1 (myo-inositol transporter): null, heterozygous diploid, classical genetics PMID:18268031

Parent terms: is a small molecule transport: decreased
